IMP catabolic process
Saccharomyces cerevisiae S288C, Gene Ontology annotations

The chemical reactions and pathways resulting in the breakdown of IMP, inosine monophosphate.

Identifier: GO:0006204
Synonyms: IMP breakdown; IMP catabolism; IMP degradation
Parent terms: is a purine ribonucleotide catabolic process; is a purine ribonucleoside monophosphate catabolic process; is a IMP metabolic process
Aspect: biological process
Evidence codes: IBA biological aspect of ancestor

Genes annotated directly (1):
- ISN1 (IMP 5'-nucleotidase): involved in, IBA
